Transcription factor: ZNF705A (zinc finger protein 705A)
Species: Homo sapiens
Database: ChEA3 tissue library, urinary
Content: genes co-expressed with the factor in samples of this tissue

Co-expressed genes (300):
RP11-382B18.5 PPP1R2P1 ZNF705EP LGALS9DP CTD-2313N18.7 ANTXRLP1 FAM238A SIGLEC22P OR52H2P ENPP7P1 PKD1L3 CCDC192 DEFB109D RP11-508N22.9 RP11-403P17.5 PARP4P3 RP11-402G3.5 TRGV2 MRPL35P3 AC016582.2 RP11-505K9.4 RP11-402G3.3 RP11-77K12.5 PFN1P3 H3P4
MIPEPP3 IDSP1 PFN1P4 CEP164P1 RP4-614O4.11 RFPL1 BMS1P21 SPTLC1P1 RP11-369J21.13 RP11-236F9.2 AP002884.2 RP11-303G3.6 AC130709.1 TRGV1 HCG27 FAM187B2P AC005779.2 CTC-295J13.3 PFN1P6 CTD-2285G11.1 RP11-403I13.9 TBC1D26 DEFB109B RP11-506K19.1 AC131097.4
RP11-885B4.2 RP5-937E21.8 PHF24 PGBD4P3 BMS1P7 RP11-407P15.1 SMURF2P1 RP11-23J9.7 RPL23AP53 GPR79P WASHC2FP GOLGA8M RP11-123K3.4 RP11-474N8.9 AC243587.1 HMGN2P5 CTXN2 TSTD3P RP11-193F5.4 RP11-697N18.3 PFN1P8 XX-FW81066F1.2 TEX21P PTCHD3P1 HSFY2
RP11-404P21.9 AC018804.6 HCG22 RP11-81A22.5 RP11-343C2.9 OR5BK1P RP11-98L12.2 RP11-403F21.4 RP1-302G2.5 GLUD1P2 RP11-795F19.5 MBL1P SRP54-AS1 RP11-266K4.1 LA16C-306E5.2 GLUD1P3 AC055876.1 CCL27 AC023908.1 ULK4P2 RP11-586K12.13 AGAP10P RP11-301M17.1 RP3-465N24.5 MRPS31P4
RP11-903H12.5 PIK3R6 RPSAP41 ZBTB32 ADAM20P1 TEX12 RNASE4 RP11-1223D19.2 RP11-848G14.2 BMS1P4 AC007272.3 SUGT1P1 RP11-756A22.7 SPDYE18 AC213203.1 RP11-84A14.6 CHRM1 RPL23AP34 INHCAP SYNJ2BP-COX16 TRBV27 AC090958.5 RP13-33H18.1 RP11-472I20.5 REP15
VPS11 TDH FAM86FP CH17-13I23.3 MISFA ADAM21 STRIP1 RP11-340E6.1 RP11-727A23.8 PPP1R2 OR5AH1P FAM86HP TAS2R12P RP4-777O23.3 ANOS2P CYP2G1P IFITM4P RP11-55J15.2 TRGV3 OR52V1P RP11-763B22.3 WASHC2EP RP11-12A20.11 ARSLP1 RPS21P4
RP11-1221G12.2 RP1-37E16.12 DEFB109A CR848007.2 BLID ANG RP11-113D6.10 AC092835.2 TPTE2P3 RP11-157L3.6 RP11-73B2.6 RPS4XP16 ATE1OSP RP11-727A23.1 RPS10P2 MICE LINC00674 GS1-259H13.13 RP11-119D9.4 GRM5 PGA5 TSSK1B OR2A1 AC010547.9 XXBAC-BPG181B23.6
AF011889.5 HMGN2P28 YTHDF3 POM121L9P CTD-2666L21.1 RSU1P3 RP11-23J9.6 RP11-295P9.13 C14orf180 GCSHP3 RP11-58C22.1 RP11-244K5.6 NUP210P3 CHMP4A RP11-274B21.13 RP11-27I1.4 SIGLEC16 RNASE3 RPL23AP51 RP11-231C14.6 PRSS51 RP11-96L14.7 RP11-529I21.2 BTNL10P FAM90A1
TRGV5 FAM90A2P FAM91A3P LMO7DN RP11-134G8.6 AC027682.1 UBXN8 RP11-69H7.2 KRTAP5-2 BMS1P12 MBL3P OR7E12P CTD-2207L17.1 RPL23AP1 ULK4P1 OR7E47P C3orf86P NR2E3 FAM90A12 ZFP90 RP11-403I13.4 ZNF512 AC144568.4 CYP4F25P RRN3P2
AC004381.8 SHISA6 EEF1DP7 GJA9 KCNK4 ST7 IGHE MYOT RP11-672F9.1 GPR146 AGAP13P SERGEF RP11-458D21.5 RNASE2 RP11-605P22.1 RP11-15B24.3 OR2C3 NKAPP1 RP11-145E5.5 RAB40AL RP11-453E17.3 UBE2L2 RP11-50E11.2 CCDC196 RP5-875O13.6
RP11-643G16.4 RP11-574K11.31 GLUD1P6 GPR55 HLA-J CCDC180 NINJ2 ZNRF2P2 RP11-100G15.10 RP11-495P10.10 ZFP92 SPAAR RP11-119F19.4 ZBTB45P1 VXN ACYP2 GBGT1 RP11-108M9.5 RP3-370M22.8 AP003419.11 RPS3AP34 RP5-1173I20.1 ZCCHC18 NPPA ANKRD62P1
RP11-529H20.3 AC009120.3 OR6E1P SVIL2P RP11-322E11.6 RP3-511B24.5 ALX3 PARGP1 C1QTNF9B EEF1DP2 BTG1P1 SLC30A5 RIOX1 RP11-262H14.11 MBLAC1 ESRRAP2 NUDT7 AC005154.7 RP11-104G3.2 IGKJ2 KLRA1P ORAI3 NKX6-2 TRIM26BP OR3A3
